Organism: Mus musculus
Source: miEAA, GO Annotations indirect mature

microRNAs (49):
mmu-miR-1199-5p mmu-miR-124-3p mmu-miR-1264-3p mmu-miR-148a-3p mmu-miR-149-5p mmu-miR-15a-5p mmu-miR-15b-5p mmu-miR-16-5p mmu-miR-17-5p mmu-miR-181a-5p mmu-miR-1906 mmu-miR-1907 mmu-miR-195a-5p mmu-miR-24-3p mmu-miR-297b-3p mmu-miR-301b-3p mmu-miR-3064-5p mmu-miR-3085-3p mmu-miR-30e-5p mmu-miR-322-5p mmu-miR-329-3p mmu-miR-340-5p mmu-miR-342-3p mmu-miR-344d-3p mmu-miR-344e-3p
mmu-miR-34b-5p mmu-miR-362-3p mmu-miR-377-3p mmu-miR-410-3p mmu-miR-421-5p mmu-miR-425-5p mmu-miR-466a-3p mmu-miR-466d-3p mmu-miR-466e-3p mmu-miR-466i-3p mmu-miR-466l-3p mmu-miR-466n-3p mmu-miR-467g mmu-miR-497a-5p mmu-miR-503-5p mmu-miR-511-3p mmu-miR-539-5p mmu-miR-541-5p mmu-miR-669m-3p mmu-miR-706 mmu-miR-760-5p mmu-miR-7a-5p mmu-miR-9-5p mmu-miR-93-5p

microRNA set: regulation of cellular response to oxidative stress (GO:1900407)
